amygdalohippocampal transition zone, right
Homo sapiens, Harmonizome dataset Allen Brain Atlas Adult Human Brain Tissue Gene Expression Profiles

Set type: tissue
Association: gene-tissue associations by differential expression of gene across tissues
Measurement: gene expression by microarray

High expression (1414):
OCM2, AMZ2P1, CCL16, TSR1, SHBG, NDC1, TM2D1, LOC100288560, CCNH, LSM3, PPM1M, CREBL2, SLC30A9, RNPS1, POLE2, TRIQK, SIMC1, GMFB, GJA10, LOC100129291, CMSS1, LOC392145, BAG4, DNAJC8, STRN3,
SEL1L, WDR43, HS2ST1, UBXN2B, UROS, IFT25, SETDB2, PIGV, GOT1L1, TRIM14, NDUFC2, CPE, HNRNPR, OR2A12, RPL32, TGIF2LY, ZNF277, CYP3A4, FRG1, CXADR, TAF9, PSTK, CYP2F1, NDUFB6, CAMLG,
NSA2, SEC63, FER1L5, ALKAL2, ACP1, SSBP1, E2F5, SUMO3, UCMA, ATP2B4, SNRNP27, OPRK1, IPPK, ARHGAP6, ATP5F1E, PNPLA5, DNAJC24, CCN4, UCHL3, ARPC3, MRPL20, H2AC16, DEFB130A, MIR9-2HG, MBD4,
LOC100131482, LINC00671, POLR1B, ZCCHC17, CANX, C8orf48, ZSCAN5B, ZNF597, PPP6C, GLT8D2, TXNL4A, TAMM41, UTS2B, FLJ37035, MYCL, TMEM244, HNRNPLL, LACTB, TXN, CNOT7, STT3B, SLAMF7, DDX10, MOXD1, PROX2,
NIFK, WNT8A, HTR3A, NECAB1, ZNF728, PARP11, RPL36A, KIFBP, ZC3H12B, LOC401127, HMGB3P30, RNF32-DT, OR6Q1, RP1L1, UFM1, JAK2, OSCAR, GLO1, PEBP1, C1DP3, UBA5, SRP19, TOPBP1, RPL13AP3, LOC100289060,
PDGFC, ZAN, FRG1BP, CAPRIN1, YAF2, ATP6V1H, RPS24, NCAPG2, MAP3K5, PIK3C2A, NBDY, OR13C2, LOC401777, LINC02870, OR1L4, SPANXN2, ARB2A, SPRYD7, TMEM181, VPS13A, ZCRB1, ERO1A, NDUFS5, FBP1, PHTF2,
LOC646517, WDR3, SHCBP1, TRAPPC6B, SNRPC, CCDC112, TAF7L, EIF3M, CCR7, DSP, GPR84, CCPG1, KPNA4, METTL5, ADGRL3, WBP11P1, CDKN2AIP, MAGEA8, NT5C3A, SERP1, FAM120AOS, CCDC6, COMMD10, STX7, IMPG1,
OAS1, ANXA7, LYVE1, HRH4, ATP5MK, C16orf54, KIF18B, FAM162A, NIT2, LOC100288929, TPM3P9, MRPS11, HCFC2, SIRPD, TUSC1, EFCAB3, MSMO1, UBR7, SUB1, SEMA3D, ZC3HAV1L, LETR1, MRPL30, OR5M9, COX7C,
SSB, SAMTOR, RPL26L1, FAM171B, UBQLN2, DMRT1, STAP2, SRP9, PGAM4, OR10W1, UTP25, OR1D2, PNPLA8, DNAJC25-GNG10, CHCHD1, DNAJC19, UBE2N, SNRPEP4, ZNRF4, LIPT2, DYNLL1, VSIG4, RAPH1, GNG2, ADGRB3,
GPR160, WWC2, PBX1, HNRNPC, MYCNOS, RTCA, SNRPCP2, SLC35E4, VRK1, AGGF1, LSM8, CLPSL1, PA2G4, PPP1R21, RYBP, B3GALT6, RPS23, ARVP6125, PIGB, RPL31, CLDN18, LOC100132644, TSPAN32, SRRD, C15orf40,
KCNQ1, SPCS3, RPL23, CCNB2, ANKRD26, CCDC77, AKAP14, SMKR1, THAP5, DDX6, TPM3, TSPAN16, SPIN2A, NKAIN3, DCSTAMP, POLR1F, C1D, RPA4, NOP14-AS1, SLC7A11, AKIRIN2, TRIM23, MRPL1, LOC100288798, HCG22,
SMURF1, SET, OR6N1, GSPT1, PPCS, SERPINE1, ITGAV, PAXIP1-AS2, OVOS1P, TPTE2P3, HMGB1, NUDT11, VEZT, KCTD4, BPIFB3, CAMK2D, CTAGE10P, CLDN14, NAF1, MGST1, CYTOR, SLA, FAM238C, XIAP, PALMD,
PPP2R3C, NDUFAF6, ZNF569, IL33, ADI1, NUTM2F, MSTN, GPD2, ORC3, ZMYM2, CHMP1B, PPP1CB, PPIL4, SPATA1, VAPA, IFT74, PLA2G12B, ADGRV1, LGALS2, FASTKD2, IL6, PTPN7, LINC00852, HDAC2, SRSF12,
CCDC171, SLC25A22, VCX3A, LOC729739, NUP133, OR10A4, ALX1, TMEM213, UBE2D2, LONP2, ZNF441, UGT2B28, TPM1, BTBD19, ARHGAP5-AS1, ZNF530, CLDN20, TG, SNRPB2, DTWD1, USP46-DT, S100A9, RPEL1, KLF16, LOC728739,
DYNLT2B, PFN3, PTER, BMPR2, NDUFAF8, UBE2E2, GCFC2, SLC16A2, GPR179, TCEAL8, CCL25, TRNT1, TRIM71, OPHN1, ZMAT2, UBR3, MSH3, PPP2R5E, KDM1B, FAS, RPLP1, CEP15, AXL, RAB12, HNRNPH2,
MAGEA6, CUL5, RUSC1-AS1, IGFBP5, LY96, ANKMY2, SEMA4A, GPR132, GNB4, CNN3, BNIP3L, TATDN2, CACUL1, FAT4, TIPRL, MGC2889, LOC494141, MOB4, SIRPG, ART3, ZNF883, TRIM24, DEAF1, PRKCI, HAND1,
ROPN1, TLK1, GUF1, RRM2, ZMYND11, FAM229B, LOC100131360, GJD3, ZFP64, PLAA, NAA30, FAM76A, OR7A10, DENND2C, ZNF860, LOC342541, PIK3R6, EXOC8, MYO9A, FBXW8, LDOC1, MTMR1, ZNF449, SCYL2, RPL26,
C10orf88, COMMD9, CLDN22, SPATS1, ZWINT, ZZZ3, GTPBP8, KCNG1, SKAP2, LYRM9, TRIM42, HSPA14, ADAM6, CCT6B, MISO1, NBR2, ODF2L, RAB10, TSNAX, PDCD5, RFC5, ZNF436, LOC441052, LGI4, TCP10L3,
CA13, HACD4, KRTAP20-3, GNL3, QTMAN, FBXL21P, CES5A, OTUD4, RPF2, SRSF8, LHFPL5, GPR34, RETN, ZNF962P, SPIN4, CENPW, ZNF737, FAM161A, FKBP1A, ZNF736, GPC4, IGSF22, TMEM106B, GMDS, TAS2R9,
MDP1, ZNF639, TADA1, ACTR2, ARL4A, RPRD1A, C10orf67, LOC100288911, ATP5F1EP2, CYFIP1, HSFY1, ABCE1, TSKU, RSRC2, FAM8A1, HCAR3, BTN3A3, ZCWPW2, OR1I1, STING1, CDSN, FAM181A, OPN4, DDX20, TLR7,
APOC4, MIA2, STOX1, FLJ40288, PGAP3, SORBS2, PTGER3, SUMO2, CHRNB1, DNAJC10, TBPL1, EIF1AY, ZNF667, WDR86, GABRA5, SLC49A4, EDARADD, PTPRG, SLC17A3, LRRC56, BPNT1, ABHD2, DZIP1, CRYBG2, MYLK4,
VDAC1P1, GABRA2, GATA6, WDR17, HSPH1, RNASEH2B, ARF4, C1QL2, RAB11FIP2, IL31, SERINC1, MCCC1, BTNL8, COX11, ABRAXAS2, CAPN8, RPL39L, GINS2, FNIP1, RPP30, DNAL4, KRCC1, ICE1, SMCR8, FBXO10,
COX7A2, MYO3A, FOLR2, CST7, NDUFS5P7, NTMT2, LOC375196, ADD3, ZNF479, CCR1, GPAM, RSPH9, CATSPER4, CLEC4A, CSMD2, RNF5P1, IFT70B, FAM30A, TOX3, MAGEA10, ASF1B, WASHC3, ACVR2A, LRRC75A, MCUB,
OR10P1, GPR148, C1orf53, PLB1, CUL4B, CIRSR, CHMP3, RBM3, S100A3, LINC02694, ANKRD36BP1, KPLCE, BATF, BEX1, PKIA, ACTR3C, MIR4435-2HG, HYKK, P2RY12, OR14A16, RAB5A, DNAH5, TRPC6, CDH4, TATDN3,
DUS4L, ZNF43, COX16, IQCF3, LINC02901, CCL18, GPALPP1, MTARC2, LYRM2, AK5, CSMD3, TMSB10, KRTAP22-1, ACTL7A, C3orf38, MATN2, ADRB3, PPIAL4G, GOLM2, ZRANB3, CELA3A, SEPTIN14, KCNK5, CASP7, C19orf12,
CMTM2, CLUL1, HPD, EIF2AK4, SH2B3, FLJ45079, BRMS1L, FLJ45248, MALSU1, THUMPD1, DENND10, ERLEC1P1, MATR3, TMEM187, DARS2, DERL1, NDUFA5, TPMT, BEX5, GDPD4, LOC389332, AGFG1, ABHD15, WNT10B, FGFR1OP2,
RHCE, SRI, C18ORF21, RPL24, CEP83, TAAR2, MS4A4A, FTCDNL1, ETNPPL, RANBP3L, LOC646999, CDC45, OTC, USP9X, DSCR4, EIF3H, TRUB1, KLK5, RARRES1, MPHOSPH6, SLIRP, UGT3A1, TRMT5, OR2V2, EXD1,
ANKRD19P, LMO3, RGS20, HUS1B, RUFY3, KRR1, GPR6, SLC14A2, RPL10A, BCL2L10, PLPPR2, CACNG5, TTC33, ZNF138, SLC4A11, IFT80, MTHFD2L, SCFD1, SUCO, TCP1, KCNG3, LOC100287015, GSKIP, CD300A, ZNF85,
ZNF37A, NAV3, ANKRD17, KLRC2, EPB41L4B, BRD7P3, NRXN1, UBE2B, MRPS28, GUCY2GP, KRT13, LOC643085, PLEK, LOC399815, COMMD6, AP5S1, NR2F2, SPRY1, ZG16B, SNRPF, CSTF1, INTS5, GABRB3, SMG1P2, RPL39,
TOGARAM1, CCDC74A, IL34, LRRC40, RAD18, LAPTM4A, PRPF18, TNIP3, PON2, ST6GAL2, UTP15, NLRC4, FAM228B, ADORA2A-AS1, ZNF733P, PKIG, CCL15, TLCD5, OR5T3, GTF2H5, KIF12, RWDD3, NACA4P, ZNF730, TRIM10,
REP15, P2RY13, RLIMP3, CD24, NR4A2, CLDN6, TMEM243, C11orf97, NCKAP1, UVSSA, C8orf88, GRIA2, ZNF626, FCRL2, PTPRZ1, NTSR1, EFNB1, LOC389705, SESN3, ADAMTS7, NEXMIF, RAG1, KRTAP19-5, MRC1, LOC131055,
LINC00158, IRX5, DNAJB7, SPDYE2, PLAAT1, ZNF99, TMEM254, CFAP20DC, CRNKL1, SAMD9, MPC2, LOC728327, SF3B6, LOC554207, TMEM117, ESF1, OR5AP2, LY6H, SRY, SMIM15, CMAS, PCDHB1, PPP1R1A, TMEM215, SLC22A11,
RGMB, TRIP12, PJA1, WBP4, TBCA, TSPO2, TIPE3, HMGCR, CRIPT, PPP1R2B, SMAP2, HIGD1A, RPS18, LOC145837, APC, GAST, SLC6A16, OR6K2, CCDC74B, CD28, HAPLN3, CFD, HECTD2, CHCHD7, GOLT1B,
TMEM248, SUN3, EBI3, ZNF354A, CORO1C, ZNF804A, SPMIP2, CMC1, SYDE2, RAC1, UNG, TMEM242, TDRD9, HSD17B6, RBM22, RBP4, C2orf69, DBH, SLC29A3, TMEM263, PPFIA2, ZNF408, TNIK, CHL1, MIB1,
DUSP13B, DHX29, LINC00029, SEM1, CLPS, SLC35G3, ZFP69, RALGPS2, CFAP44, RHOT1, MARCHF5, ROBO1, OR6T1, TCAF1, ZNF665, RPA2, OR2M7, CD47, DYDC2, DERL3, ADM5, NAT16, CNTN3, YWHAE, SRPK2,
FMO1, GPC5, GARIN1B, HLA-F-AS1, LINC02716, KPNA3, G3BP2, SNHG20, BORCS7, MIEF2, TFAMP1, PLEKHA8P1, MMD, HTR6, PRKRA, TNP2, MACROD2, LOC440934, RASGRP4, AKR1B10P1, TRPC2, TMEM80, MYL11, MISP, AP3S1,
SLC52A1, KLK15, ZNF56P, FIP1L1, MOCS2, KLRC1, FGFBP2, PRODH2, LPAR4, DAGLA, CBLC, ALYREF, CCT6A2P, OR11H12, DCK, SUSD1, CFAP36, ACER1, CFAP206, PDCD2L, MAPK1, OR2A5, PKP2, SMC6, CYBB,
UGP2, CKS1BP6, CSNK1G3, LOC79999, TEX101, ABHD17C, ERLIN1, RLIM, SLC51B, YWHAQ, LOC344382, CDKL3, IL36A, IGFL4, WFDC5, TRIP4, CFAP69, ZNF726, FLJ32790, PRSS35, TPO, CIBAR1P2, IGFBP3, KLK4, NFU1,
CACNA1E, MTMR12, ZNF732, HPRT1, RPL31P11, SLC18B1, SEPTIN7P2, GPHA2, EDDM3A, NCAM2, LOC402644, GTF2F2, UQCC5, ZNF254, RECK, ZNF649, KCNJ1, CERT1, SEPTIN11, TBC1D23, TM2D3, SOWAHA, MAB21L3, PNO1, TPT1P4,
HYCC1, BCCIP, RSPRY1, CCDC71L, MYB, F11R, TTC3, C8orf74, UGGT2, EEIG1, TKFC, CLMB, GGTA1P, BCAP29, GNRHR, SH3RF3, TMEM86A, SNX2, FCGR1BP, KRTAP11-1, SPAST, ARPC3P3, LOC729683, HNRNPCL1, TRAF5,
RPL29P2, KGD4, RBM43, ZNF674, KIAA1328, TRMT13, HMGN2P15, VPS50, TRIM15, C22orf23, UPP2, PDCD10, TIPE2, ZNF714, PPM1N, ZNF831, CFAP263, PCED1A, PLXNC1, NEBL-AS1, PPP6R1, ZMAT3, DEPDC1B, RBPJL, MRPS18C,
MAGEC1, OR11H4, CLDN19, APOBEC3B, COX7A2L, SLIT1, DMGDH, BTF3L4, PRR23B, TSC22D2, HEATR5B, LEFTY1, CXADRP3, TIMM50, SLC28A1, MTA3, APOA4, ENDOU, KBTBD8, KRT1, RPL35A, FIGNL1, NLGN4Y, RAB40B, MRTFB,
KCNIP4, ZNF107, CRLS1, ATP6V0E2-AS1, MED28, ACVR1C, ALDH9A1, FKBP1B, MTLN, SLCO1C1, EFCAB12, CCDC87, FGD6, DPYD, GLOD4, TGFB2, CREG1, RAPSN, TTN, CEP57L1, LOC100507530, FAM204A, DAP, GRAMD4, OR51S1,
SLK, LIMD2, ARL6IP1, MRPS10, C6orf52, ERC2, C2orf80, VN1R2, FAM9B, GPR32, RNF6, FUOM, ERMAP, CAPZA2, TUBB2A, ASIC2, UGT2A1, NADK2, PPP4R4, ZNF117, CFAP73, PRF1, FOXB1, OR8H2, LOC646719,
DYNC2LI1, ZNF93, MIS18BP1, DDX50, ISY1, ZC2HC1A, ITGAD, TMX3, VPS13C, YTHDF2, LOC100289058, PHLPP1, ANO9, LOC440895, DUSP28, SMAP1, PGK2, NOP58, KDELR3, SURF4, STXBP3, CRLF3, SPAM1, ZDHHC6, DYRK1A,
ZNF517, PPM1K, NUDT10, OR8J1, LAYN, PIGA, FKTN, KMT2D, TMEFF2, GPR137B, WBP11, HTR4, OTUD6B, ANOS1, NABP1, CCT6A, ADGRF2P, WTAP, ECT2, ASTN1, TOR1AIP2, WWC2-AS2, RBIS, MIA3, PPP4R2,
HBG1, SMARCAD1, FGF23, LCE1D, ABI1, ADIRF, CASS4, CLIC5, BMPR1B, GDA, DKFZp434L192, LINC00602, ZFP69B, UBE2T, IGFL2, TMEM126A, CCNI2, OR5K3, LINC01548, PANX1, PGM2L1, SH3YL1, TP53RK, RPL36, AMELY,
CD86, FASTKD3, ARV1, CHCHD3, WNT16, KIAA1549, ITFG1, MTERF1, ERAP1, MRGPRD, EIF5B, PITX2, GSTA5, PIGF, TPT1P13, UBE3A, OTULINL, ACSL3, LOC390282, TPT1P8, ZNF101, PPP2R5C, DKKL1, UQCR10, RNF5,
C18orf32, GAPDHS, RPA3, DCLK3, TMEM150B, CCDC174, RNASE6, PIBF1, PPIAP26, CCBE1, KLF15, GABRB1, RNASET2, IGFL3, RPL37, FERMT2, TOM1L1, ACRBP, HMGB1P16, UFL1, PPP1R2, TBC1D1, PGAP1, CEP83-DT, YWHAH,
CNR1, TTC22, GGA3, WDHD1, MAP1LC3C, TRAF6, NLN, DPPA5, SLC1A2, IAH1, MZT1, TMCO1, M6PR, LRRC39, QRFP, ENOX1, RAB6D, TMEM272, MSI1, GDAP1, ATP6V1D, HBE1, NNAT, LOC730110, LRRCC1,
LRP12, SPICE1, TSSK3, OR5A2, NOPCHAP1, VIM, OR13C5, AVP, OR2A14, S100A7, CDK17, PSMG1, MIR137HG, C1QL4, IL20RB, DDT, EFNA4, DONSON, ZNF791, NDUFAB1, FAM117B, PGA3, ZNF610, POLE4, HEY1,
JCHAIN, LINC00619, CLXN, RGS17, SUN5, RELCH, MAGEA2, CLASP1, GUCY1B1, OR2M2, CEP162, PRAP1, MARCHF10, ZNF177, FSIP1, ANKRD13C, CNTN1, GALNT11, TRPC1, LAPTM5, LOH12CR2, LRP11, BMAL2, PLPPR4, ULK4,
TRHR, CD36, CEP20, KRT32, PARVA, PLPPR5, INTU, DIAPH2, CSGALNACT1, GPR88, MRPL3, AMBP, H4C9, MRPS16, CACNG1, CHST1, LRRC2, LOC344593, NFYB, C2CD4C, LIPC, BTG3, LSMEM2, DENND11, ACADSB,
AKAP5, BABAM2, RMI2, DNAH6, OSR2, RLBP1, NOBOX, RIF1, RPL13AP17, CDC123, LOC647030, LOC100131785, HDGFL3, TMPRSS5, NPBWR1, NUTM2D, OR4C12, RBBP5, TROAP, BEX4, ZNF486, ACBD6, ARMC1, CTSE, ZNF66,
ZNF675, ACE2, ZNF431, CAPN10, ZNF419, ATOH7, ODR4, MED19, WRN, UBE2W, GGCT, LANCL2, TTC8, EVPLL, NIPSNAP2, FIGN, LOC392352, GNAO1, BLTP3B, UCHL1, FLJ43681, CAP1, CSTF3, EPRS1, NDUFA1,
PPP2R2A, UFC1, LRRIQ1, ZNF595, BCAS2, SFTPB, MYOZ1, KYNU, CCDC43, FERD3L, MKI67, ARL8B, PAK1IP1, TRPC4, CXCL17, SIGLEC5, SMARCA2, TAF9B, CHCHD2P6, CADM1, LOC440173, TYW1, CNIH3, RSL24D1P11, KCNJ5-AS1,
SOX9, TEKTL1, RPL17P50, MLLT3, ZNF420, MAMLD1, ZNF613, VDAC1, PPP3CB, CEP43, TTLL10, DGKH, PI3, FLJ45482

Low expression (207):
SLC35F6, TEX13B, ACP5, METTL24, TRAM2, PIGW, ORMDL3, GAN, USF1, BCAT2, PLD5, ANKRD52, PLA2G5, SRPK3, MKS1, ZNF385A, DNAJB6, RHOB, DNAJC4, MAP3K11, ITGB1BP2, SLC25A15, CDK11A, KLC4, ZNF397,
TSPAN4, WDR55, PPP5C, TGM1, BRF1, PRECSIT, DRD4, H1-3, SDHAP1, BET1L, THAP7, ZNF778, PGCKA1, LOC100130811, HSPA1B, FASTKD5, DHRS4L1, ING1, CDC42EP5, MZF1, ADAT1, MOB3C, GAS6, NEU4, SHARPIN,
TDRG1, NSUN4, FLJ23867, GRAMD1A, ADNP2, ZNF257, GPAT3, ABHD11, BEST3, TAOK2, DNAJC1, ENO3, KCNRG, ZC3H12A, LOC727916, LINC01001, SHD, PLXDC1, BLTP3A, SLC26A1, TCHP, IRF1, PLEKHH3, GALP, LRCH1,
MLYCD, OGFOD2, HEXD, GATB, WWP2, TNIP1, PHF23, PLCD3, LOC642661, DKK1, TMC8, CLEC18B, MTFP1, IFNLR1, KRI1, AGO2, CADM4, KCNJ14, QTRT1, FKBP8, PHYKPL, LOC649305, LRRC32, ZBTB39, CCNB1IP1,
CD2, ZNF3, POLD1, DFFA, IZUMO4, SPACA6, PI4K2A, ZNF394, TAS2R5, FKBP2, H1-4, POLR3D, RNF168, SLC39A13, MUSTN1, SHLD1, MIR3667HG, YOD1, ZBTB40, MAP3K14, HECA, SMARCC2, NOP9, KLHL18, SNX11,
ZNF182, SYNE2, COL4A3, PC, ZNF664, NUP93, SLC39A1, ATP2A1, FLII, OTUD7A, FRMPD1, MAGIX, SLC5A4, SPPL2B, CGN, DDX23, CNN2, FLYWCH1, ZNF260, CLEC17A, RFESD, SIX1, KLHL25, C19orf18, PDCD4-AS1,
TRIM65, LOC148413, TUBGCP5, ELP5, TMEM139, RAB27A, ARRDC1-AS1, SLC5A6, TRIM16L, MYLK2, KIAA2013, KIF2C, HCFC1, NR1H3, HILPDA, NRG1, PDLIM2, ZDHHC5, DUS2, CPSF1, TSC22D3, ELF1, R3HCC1L, QARS, STC2,
PPP1R3F, AARS1, TAF1L, LENG1, FICD, MAD1L1, RTN4IP1, BNIP1, AKT2, NAP1L6P, MRPL12, MMP15, ARHGEF10L, ACTL8, SDHC, CLCA1, RPAP1, MUM1, HDHD2, MTG2, CDKN1B, DUX4L15, GRWD1, ABT1, PGPEP1,
GPX3, CCDC110, LINC01114, VRK3, THAP3, SESN2, MOB2
